Pathway: PID_PDGFRA_PATHWAY
Species: Rattus norvegicus
Database: MSigDB C2, Enrichment Map gene sets
Note: members projected from human orthologs

Genes (19):
- Jun (Jun proto-oncogene, AP-1 transcription factor subunit)
- Itgav (integrin subunit alpha V)
- Shc1 (SHC adaptor protein 1)
- Grb2 (growth factor receptor bound protein 2)
- Jak1 (Janus kinase 1)
- Srf (serum response factor)
- Fos (Fos proto-oncogene, AP-1 transcription factor subunit)
- Sos1 (SOS Ras/Rac guanine nucleotide exchange factor 1)
- Crkl (CRK like proto-oncogene, adaptor protein)
- Pdgfra (platelet derived growth factor receptor alpha)
- Crk (CRK proto-oncogene, adaptor protein)
- Plcg1 (phospholipase C, gamma 1)
- Ifng (interferon gamma)
- Csnk2a1 (casein kinase 2 alpha 1)
- Elk1 (ETS transcription factor ELK1)
- Shf (Src homology 2 domain containing F)
- Cav3 (caveolin 3)
- Pik3r1 (phosphoinositide-3-kinase regulatory subunit 1)
- Cav1 (caveolin 1)
